Organism: Homo sapiens
Source: Enrichr library Virus-Host PPI P-HIPSTer 2020
Set type: human proteins that interact, or are predicted to interact, with a virus or viral protein
Resource: http://phipster.org/

Genes (79):
AP2A1, APP, ARHGEF11, ARHGEF4, ATM, B2M, BAG3, BRCA1, BRDT, CD8A, CDK2, CELF5, CSNK2A1, CTNNB1, DAAM1, DIAPH1, DIDO1, DOT1L, DYNLL1, EEF2, EGFR, ELAVL1, ENAH, EP300, ESR1,
EVL, EZR, FASLG, FN1, GRB2, GSK3B, HNRNPA0, HNRNPA2B1, HNRNPA3, HSP90AA1, ITGA4, LARP7, LILRB1, LRRK2, MSN, NCBP1, NOL8, NPM1, PABPC1, PABPC4L, PFAS, PTBP1, PTBP2, PTBP3, RBM4,
RBM8A, RBMXL3, SBDS, SFN, SRC, SREK1, SRPK2, SRSF1, SRSF9, STAT1, STAT3, SUMO2, SYNCRIP, SYVN1, TARS1, TIAL1, TP53, TRIB3, TRIM28, TTN, U2AF2, VARS1, YWHAB, YWHAE, YWHAG,
YWHAH, YWHAQ, YWHAZ, YY1

Gene list: Human papillomavirus 3 envelope protein (gene: E2)
